# stereocilium bundle

Organism: Homo sapiens
Source: miEAA, miRPathDB GO Cellular component mature

microRNAs (1):
- hsa-miR-133a-5p
